Organism: Homo sapiens
Source: Gene Ontology annotations
Aspect: molecular function
Evidence codes: IBA biological aspect of ancestor; IEA electronic annotation; ISS sequence or structural similarity; TAS traceable author statement

Genes annotated directly (5):
- GUCA1A: enables, TAS PMID:9425234; ISS; IBA; IEA
- GUCA1B: enables, TAS PMID:1409606; IBA; IEA
- GUCA1C: enables, TAS PMID:10037746; IBA
- NCS1 (neuronal calcium sensor 1): enables, IBA
- RCVRN (recoverin): enables, TAS PMID:1672047

GO term: calcium sensitive guanylate cyclase activator activity
Binds to and increases the activity of guanylate cyclase in response to a change in calcium ion concentration.
Identifier: GO:0008048
Parent terms: is a guanylate cyclase activator activity
